Curated Gene Ontology annotations of one organism
Evidence codes: ISS sequence or structural similarity

alcohol dehydrogenase (NAD+) activity (molecular function, GO:0004022)
- Adh (Alcohol dehydrogenase): enables, ISS

Organism: Drosophila borealis
